Abnormal Mesonephros Morphology MP:0008487
Mus musculus, Enrichr library MGI Mammalian Phenotype Level 4 2024

Set type: genes associated with a phenotype
Resource: http://www.informatics.jax.org/

Genes (10):
Foxc1 Pax2 Cyp26a1 Ret Mecom Ilk Mycn Osr1 Esr1 Gata3
